Organism: Homo sapiens
Source: Harmonizome dataset Pathway Commons Protein-Protein Interactions
Set type: interacting protein
Association: protein-protein associations from low-throughput or high-throughput protein-protein interaction data
Measurement: association by data aggregation

Genes (57):
- ATR (ATR checkpoint kinase)
- BCLAF1 (BCL2 associated transcription factor 1)
- CDK6 (cyclin dependent kinase 6)
- CHERP (calcium homeostasis endoplasmic reticulum protein)
- CLK2 (CDC like kinase 2)
- CREBBP (CREB binding lysine acetyltransferase)
- DROSHA (drosha ribonuclease III)
- DVL2 (dishevelled segment polarity protein 2)
- EIF3C (eukaryotic translation initiation factor 3 subunit C)
- EP300 (EP300 lysine acetyltransferase)
- FAF1 (Fas associated factor 1)
- GMEB1 (glucocorticoid modulatory element binding protein 1)
- HIPK1 (homeodomain interacting protein kinase 1)
- HIPK3 (homeodomain interacting protein kinase 3)
- HNRNPA1 (heterogeneous nuclear ribonucleoprotein A1)
- IK (IK cytokine)
- MAX (MYC associated transcriptional regulator X)
- MFAP1 (microfibril associated protein 1)
- MYC (MYC proto-oncogene, bHLH transcription factor)
- NCBP3 (nuclear cap binding subunit 3)
- NUCLEOLIN (nucleolin multifunctional protein)
- PIAS1 (protein inhibitor of activated STAT 1)
- PIAS2 (protein inhibitor of activated STAT 2)
- PIAS4 (protein inhibitor of activated STAT 4)
- PNN (pinin, desmosome associated protein)
- PRPF3 (pre-mRNA processing factor 3)
- PRPF40A (pre-mRNA processing factor 40A)
- RELA (RELA proto-oncogene, NF-kB subunit)
- RNPS1 (RNA binding protein with serine rich domain 1)
- SETDB1 (SET domain bifurcated histone lysine methyltransferase 1)
- SF3B1 (splicing factor 3b subunit 1)
- SFPQ (splicing factor proline and glutamine rich)
- SMAD1 (SMAD family member 1)
- SMAD2 (SMAD family member 2)
- SMAD3 (SMAD family member 3)
- SMAD4 (SMAD family member 4)
- SMARCA2 (SWI/SNF related BAF chromatin remodeling complex subunit ATPase 2)
- SMARCA4 (SWI/SNF related BAF chromatin remodeling complex subunit ATPase 4)
- SNW1 (SNW domain containing 1)
- SON (SON DNA and RNA binding protein)
- SP100 (SP100 nuclear body protein)
- SRPK2 (SRSF protein kinase 2)
- SRRM2 (serine/arginine repetitive matrix 2)
- SUMO1 (small ubiquitin like modifier 1)
- SUMO2 (small ubiquitin like modifier 2)
- TDG (thymine DNA glycosylase)
- TGFB1 (transforming growth factor beta 1)
- THRAP3 (thyroid hormone receptor associated protein 3)
- TOPORS (TOP1 binding arginine/serine rich protein, E3 ubiquitin ligase)
- TTC14 (tetratricopeptide repeat domain 14)
- UBC (ubiquitin C)
- UBE2I (ubiquitin conjugating enzyme E2 I)
- ZCCHC10 (zinc finger CCHC-type containing 10)
- ZCCHC7 (zinc finger CCHC-type containing 7)
- ZMYM2 (zinc finger MYM-type containing 2)
- ZMYM5 (zinc finger MYM-type containing 5)
- ZNF451 (zinc finger protein 451)

Set: SNIP1
Smad nuclear interacting protein 1. This gene encodes a protein that contains a coiled-coil motif and C-terminal forkhead-associated (FHA) domain. The encoded protein functions as a transcriptional coactivator that increases c-Myc activity and inhibits transforming growth factor beta (TGF-beta) and nuclear factor kappa-B (NF-kB) signaling. The encoded protein also regulates the stability of cyclin D1 mRNA, and may play a role in cell proliferation and cancer progression. Mutations in this gene are a cause of psychomotor retardation, epilepsy, and craniofacial dysmorphism (PMRED). [provided by RefSeq, Mar 2012] (NCBI Entrez Gene Database, 79753)
Link: http://www.ncbi.nlm.nih.gov/gene/79753
